LNCAROD (Homo sapiens): relations recorded in curated interaction databases

LNCAROD interacts with CUL4A (BioGRID) [PMID 36344496]; INPPL1 (BioGRID) [PMID 36344496].